Organism: Homo sapiens
Source: MSigDB 2026.2.Hs, GO biological process

Members (85):
AGR2, ALDH1A2, ARX, ASS1, BBS7, CBFA2T2, CCDC39, CCDC40, CCNB1, CDX1, CDX2, CDX4, CHD8, CHRD, CLMP, COBL, CPS1, CXCL8, CYP1A1, DACT1, DNAAF1, DNAAF19, EDNRB, EPHB3, FGFR2,
FOXE1, FOXF1, FOXL1, GATA4, GATA5, GATA6, GLI1, GLI2, GLI3, HIP1R, HMGCS2, HOXA13, HOXD13, ID2, IL6ST, KCNQ1, KIT, MEGF8, MIR29B1, MIXL1, NIPBL, NKX2-6, NPHP3, NPR2, NPY,
NR5A2, OTC, PCSK5, PDGFA, PDGFRA, PERCC1, PKD1, PKDCC, PTF1A, PTK6, PYY, RARB, RARRES2, RBPMS2, RET, SALL1, SCT, SFRP5, SIX2, SLC4A2, SMO, SOX11, SOX17, SRC, SRP54,
STRA6, TCF21, TGFB1, TGFB2, TLR9, TNF, WLS, WNT11, YAP1, ZIC3

Gene list: GOBP_DIGESTIVE_SYSTEM_DEVELOPMENT
digestive system development
Exact source: GO:0055123
